TG(22:5(4Z,7Z,10Z,13Z,16Z)/18:3(6Z,9Z,12Z)/22:5(7Z,10Z,13Z,16Z,19Z))
Homo sapiens, Harmonizome dataset HMDB Metabolites of Enzymes

Link: http://www.hmdb.ca/metabolites/HMDB55042
Set type: metabolite
Association: protein-metabolite associations by manual literature curation
Measurement: association by literature curation

Genes (34):
- APOA1 (apolipoprotein A1)
- APOA4 (apolipoprotein A4)
- APOA5 (apolipoprotein A5)
- APOB (apolipoprotein B)
- APOC3 (apolipoprotein C3)
- APOE (apolipoprotein E)
- CD36 (CD36 molecule (CD36 blood group))
- CEL (carboxyl ester lipase)
- CES1 (carboxylesterase 1)
- CETP (cholesteryl ester transfer protein)
- CPT1A (carnitine palmitoyltransferase 1A)
- CPT1B (carnitine palmitoyltransferase 1B)
- CPT2 (carnitine palmitoyltransferase 2)
- DGAT1 (diacylglycerol O-acyltransferase 1)
- DGAT2 (diacylglycerol O-acyltransferase 2)
- LIPA (lipase A, lysosomal acid type)
- LIPC (lipase C, hepatic type)
- LIPE (lipase E, hormone sensitive type)
- LIPF (lipase F, gastric type)
- LIPG (lipase G, endothelial type)
- LPL (lipoprotein lipase)
- MGLL (monoglyceride lipase)
- MOGAT1 (monoacylglycerol O-acyltransferase 1)
- MOGAT2 (monoacylglycerol O-acyltransferase 2)
- MOGAT3 (monoacylglycerol O-acyltransferase 3)
- MTTP (microsomal triglyceride transfer protein)
- P4HB (prolyl 4-hydroxylase subunit beta)
- PLB1 (phospholipase B1)
- PNLIP (pancreatic lipase)
- PNLIPRP1 (pancreatic lipase related protein 1)
- PNLIPRP2 (pancreatic lipase related protein 2 (gene/pseudogene))
- PNPLA3 (patatin like domain 3, 1-acylglycerol-3-phosphate O-acyltransferase)
- PNPLA4 (patatin like domain 4, phospholipase and triacylglycerol lipase)
- SLC27A1 (solute carrier family 27 member 1)
